Organism: Schizosaccharomyces pombe
Source: Gene Ontology annotations
Aspect: cellular component
Evidence codes: EXP inferred from experiment; IBA biological aspect of ancestor; IDA direct assay; NAS non-traceable author statement

Genes annotated directly (9):
- cdc42 (Rho family GTPase Cdc42): is active in, IDA PMID:10961446
- cdc15 (F-BAR domain protein Cdc15): is active in, IDA PMID:26702831
- mod5 (Tea1-anchoring protein Mod5): is active in, IDA PMID:12789340
- num1 (dynein-anchoring factor Num1): is active in, IDA (existence overlaps meiotic cell cycle phase) PMID:30649994
- slm1 (cytoskeletal signaling protein): is active in, EXP PMID:37792890
- rgs1 (G-protein-signaling regulator Rgs1): is active in, IBA
- vps32 (ESCRT-III subunit protein Vps32): is active in, IBA
- rho4 (Rho family GTPase Rho4): is active in, NAS
- rho1 (Rho family GTPase Rho1): is active in, NAS

Further genes annotated to more specific terms (5):
rhb1, gpa1, git11, git5, gpa2

GO term: cytoplasmic side of plasma membrane
The leaflet of the plasma membrane that faces the cytoplasm, including any protein embedded in, attached to, or peripherally associated with it.
Identifier: GO:0009898
Synonyms: internal leaflet of plasma membrane; internal side of plasma membrane
Parent terms: is a cytoplasmic side of membrane; part of plasma membrane
Child terms with annotated genes: extrinsic component of cytoplasmic side of plasma membrane (6); cytoplasmic side of plasma membrane, cell tip (1)
